# Coughing

Organism: Homo sapiens
Source: DisGeNET, all sources
Class: Sign or Symptom

Score 0.3 or more (4):
ACE TRPV1 KNG1 TRPA1

Score 0.1 to 0.3 (109):
- HLA-DRB1 (major histocompatibility complex, class II, DR beta 1)
- RSPH1 (radial spoke head component 1)
- ABCA3 (ATP binding cassette subfamily A member 3)
- ACAT1 (acetyl-CoA acetyltransferase 1)
- CD79A (CD79a molecule)
- CD79B (CD79b molecule)
- COPA (coat protein complex I subunit alpha)
- CSF2RA (colony stimulating factor 2 receptor subunit alpha)
- CSF2RB (colony stimulating factor 2 receptor subunit beta)
- CTLA4 (cytotoxic T-lymphocyte associated protein 4)
- DNAH5 (dynein axonemal heavy chain 5)
- DNAH9 (dynein axonemal heavy chain 9)
- DNASE1L3 (deoxyribonuclease 1L3)
- DSP (desmoplakin)
- EPOR (erythropoietin receptor)
- DRC4 (dynein regulatory complex subunit 4)
- GBA1 (glucosylceramidase beta 1)
- GCH1 (GTP cyclohydrolase 1)
- HLA-B (major histocompatibility complex, class I, B)
- HLA-DPA1 (major histocompatibility complex, class II, DP alpha 1)
- HLA-DPB1 (major histocompatibility complex, class II, DP beta 1)
- SP110 (SP110 nuclear body protein)
- IGHM (immunoglobulin heavy constant mu)
- IGLL1 (immunoglobulin lambda like polypeptide 1)
- IL2RG (interleukin 2 receptor subunit gamma)
- MARS1 (methionyl-tRNA synthetase 1)
- MIPEP (mitochondrial intermediate peptidase)
- OAS1 (2'-5'-oligoadenylate synthetase 1)
- PARN (poly(A)-specific ribonuclease)
- PIK3R1 (phosphoinositide-3-kinase regulatory subunit 1)
- PRTN3 (proteinase 3)
- RAB27A (RAB27A, member RAS oncogene family)
- RNF6 (ring finger protein 6)
- RPGR (retinitis pigmentosa GTPase regulator)
- SFTPC (surfactant protein C)
- SLC11A1 (solute carrier family 11 member 1)
- SPAG1 (sperm associated antigen 1)
- STAT3 (signal transducer and activator of transcription 3)
- TCF3 (transcription factor 3)
- TERC (telomerase RNA component)
- TERT (telomerase reverse transcriptase)
- TGFBR2 (transforming growth factor beta receptor 2)
- TSC1 (TSC complex subunit 1)
- TSC2 (TSC complex subunit 2)
- VCP (valosin containing protein)
- OFD1 (OFD1 centriole and centriolar satellite protein)
- CDK13 (cyclin dependent kinase 13)
- DNAH11 (dynein axonemal heavy chain 11)
- LPIN2 (lipin 2)
- DLEC1 (DLEC1 cilia and flagella associated protein)
- FARSB (phenylalanyl-tRNA synthetase subunit beta)
- FAM13A (family with sequence similarity 13 member A)
- CCNO (cyclin O)
- IKZF1 (IKAROS family zinc finger 1)
- POMT1 (protein O-mannosyltransferase 1)
- TRAF3IP2 (TRAF3 interacting protein 2)
- ERLIN2 (ER lipid raft associated 2)
- ATP11A (ATPase phospholipid transporting 11A)
- DNAAF11 (dynein axonemal assembly factor 11)
- IL17RA (interleukin 17 receptor A)
- DNAH1 (dynein axonemal heavy chain 1)
- PTPN22 (protein tyrosine phosphatase non-receptor type 22)
- DNAI1 (dynein axonemal intermediate chain 1)
- STK36 (serine/threonine kinase 36)
- BLNK (B cell linker)
- NME8 (NME/NM23 family member 8)
- ZMYND10 (zinc finger MYND-type containing 10)
- WWOX (WW domain containing oxidoreductase)
- RTEL1 (regulator of telomere elongation helicase 1)
- HYDIN (HYDIN axonemal central pair apparatus protein)
- DNAAF5 (dynein axonemal assembly factor 5)
- CCDC40 (coiled-coil domain 40 molecular ruler complex subunit)
- ODAD2 (outer dynein arm docking complex subunit 2)
- DNAAF2 (dynein axonemal assembly factor 2)
- BTNL2 (butyrophilin like 2)
- LRRC8A (leucine rich repeat containing 8 VRAC subunit A)
- CFAP298 (cilia and flagella associated protein 298)
- DNAI2 (dynein axonemal intermediate chain 2)
- CLEC7A (C-type lectin domain containing 7A)
- STN1 (STN1 subunit of CST complex)
- PANK2 (pantothenate kinase 2)
- ODAD4 (outer dynein arm docking complex subunit 4)
- DNAL1 (dynein axonemal light chain 1)
- RSPH3 (radial spoke head 3)
- IL17RC (interleukin 17 receptor C)
- CFAP300 (cilia and flagella associated protein 300)
- DRC2 (dynein regulatory complex subunit 2)
- DPP9 (dipeptidyl peptidase 9)
- DRC1 (dynein regulatory complex subunit 1)
- ODAD1 (outer dynein arm docking complex subunit 1)
- IL17F (interleukin 17F)
- LRRC56 (leucine rich repeat containing 56)
- ODAD3 (outer dynein arm docking complex subunit 3)
- DNAAF1 (dynein axonemal assembly factor 1)
- DNAAF6 (dynein axonemal assembly factor 6)
- DNAAF4 (dynein axonemal assembly factor 4)
- RSPH9 (radial spoke head component 9)
- GAS2L2 (growth arrest specific 2 like 2)
- COPD (Pulmonary disease, chronic obstructive, severe early-onset)
- CCDC39 (coiled-coil domain 39 molecular ruler complex subunit)
- MCIDAS (multiciliate differentiation and DNA synthesis associated cell cycle protein)
- RSPH4A (radial spoke head component 4A)
- DNAAF3 (dynein axonemal assembly factor 3)
- DNAJB13 (DnaJ heat shock protein family (Hsp40) member B13)
- DNAAF19 (dynein axonemal assembly factor 19)
- EIF2AK4 (eukaryotic translation initiation factor 2 alpha kinase 4)
- SFTPA1 (surfactant protein A1)
- MUC5B (mucin 5B, oligomeric mucus/gel-forming)
- SFTPA2 (surfactant protein A2)

Score below 0.1, mostly text-mined (122):
- CRP (C-reactive protein)
- TAC1 (tachykinin precursor 1)
- BDKRB2 (bradykinin receptor B2)
- CEL (carboxyl ester lipase)
- P2RX3 (purinergic receptor P2X 3)
- ABO (ABO, alpha 1-3-N-acetylgalactosaminyltransferase and alpha 1-3-galactosyltransferase)
- APRT (adenine phosphoribosyltransferase)
- CSF2 (colony stimulating factor 2)
- CTAA1 (cataract, anterior polar 1)
- CFD (complement factor D)
- EGFR (epidermal growth factor receptor)
- GPT (glutamic--pyruvic transaminase)
- LNPEP (leucyl and cystinyl aminopeptidase)
- MFAP1 (microfibril associated protein 1)
- MPZ (myelin protein zero)
- NARS1 (asparaginyl-tRNA synthetase 1)
- SERPINB6 (serpin family B member 6)
- REN (renin)
- TACR2 (tachykinin receptor 2)
- TACR1 (tachykinin receptor 1)
- TGFB1 (transforming growth factor beta 1)
- TNF (tumor necrosis factor)
- TYRP1 (tyrosinase related protein 1)
- HACD1 (3-hydroxyacyl-CoA dehydratase 1)
- TBPL1 (TATA-box binding protein like 1)
- CAP1 (cyclase associated actin cytoskeleton regulatory protein 1)
- SORBS1 (sorbin and SH3 domain containing 1)
- SLC27A5 (solute carrier family 27 member 5)
- BRD4 (bromodomain containing 4)
- ARIH1 (ariadne RBR E3 ubiquitin protein ligase 1)
- TRPV4 (transient receptor potential cation channel subfamily V member 4)
- PARP9 (poly(ADP-ribose) polymerase family member 9)
- SPNS1 (SPNS lysolipid transporter 1, lysophospholipid)
- BATF2 (basic leucine zipper ATF-like transcription factor 2)
- PZP2P (PZP alpha-2-macroglobulin like 2, pseudogene)
- ACACA (acetyl-CoA carboxylase alpha)
- ACHE (acetylcholinesterase (Yt blood group))
- ACP3 (acid phosphatase 3)
- AGRP (agouti related neuropeptide)
- ALB (albumin)
- ALOX12 (arachidonate 12-lipoxygenase, 12S type)
- ALOX15 (arachidonate 15-lipoxygenase)
- APCS (amyloid P component, serum)
- KLK3 (kallikrein related peptidase 3)
- CAT (catalase)
- CEACAM5 (CEA cell adhesion molecule 5)
- CFTR (CF transmembrane conductance regulator)
- CPN1 (carboxypeptidase N subunit 1)
- CRAT (carnitine O-acetyltransferase)
- DNASE1 (deoxyribonuclease 1)
- EGF (epidermal growth factor)
- IFNG (interferon gamma)
- IGFALS (insulin like growth factor binding protein acid labile subunit)
- IL1B (interleukin 1 beta)
- IL1RN (interleukin 1 receptor antagonist)
- IL4R (interleukin 4 receptor)
- CXCL8 (C-X-C motif chemokine ligand 8)
- LAMC2 (laminin subunit gamma 2)
- STMN1 (stathmin 1)
- MBP (myelin basic protein)
- MME (membrane metalloendopeptidase)
- MMP9 (matrix metallopeptidase 9)
- NGF (nerve growth factor)
- NRL (neural retina leucine zipper)
- REG3A (regenerating family member 3 alpha)
- PDE4A (phosphodiesterase 4A)
- POLA1 (DNA polymerase alpha 1, catalytic subunit)
- SERPINA1 (serpin family A member 1)
- PLP2 (proteolipid protein 2)
- PRG2 (proteoglycan 2, pro eosinophil major basic protein)
- PRKCD (protein kinase C delta)
- PTGDS (prostaglandin D2 synthase)
- PTGER3 (prostaglandin E receptor 3)
- PTGIR (prostaglandin I2 receptor)
- PTGIS (prostaglandin I2 synthase)
- CCL2 (C-C motif chemokine ligand 2)
- SLC7A1 (solute carrier family 7 member 1)
- SMN1 (survival of motor neuron 1, telomeric)
- SMN2 (survival of motor neuron 2, centromeric)
- SNRPN (small nuclear ribonucleoprotein polypeptide N)
- SOD1 (superoxide dismutase 1)
- TOP2B (DNA topoisomerase II beta)
- TRPM2 (transient receptor potential cation channel subfamily M member 2)
- UGT2B7 (UDP glucuronosyltransferase family 2 member B7)
- VEGFA (vascular endothelial growth factor A)
- XPNPEP1 (X-prolyl aminopeptidase 1)
- PDE5A (phosphodiesterase 5A)
- ASAP2 (ArfGAP with SH3 domain, ankyrin repeat and PH domain 2)
- PER2 (period circadian regulator 2)
- SNURF (SNRPN upstream open reading frame)
- ARTN (artemin)
- PCSK7 (proprotein convertase subtilisin/kexin type 7)
- ASIC3 (acid sensing ion channel subunit 3)
- SLC4A7 (solute carrier family 4 member 7)
- BAG3 (BAG cochaperone 3)
- BMS1 (BMS1 ribosome biogenesis factor)
- MPHOSPH6 (M-phase phosphoprotein 6)
- SLCO1B1 (solute carrier organic anion transporter family member 1B1)
- MRPS30 (mitochondrial ribosomal protein S30)
- PAPOLA (poly(A) polymerase alpha)
- CD160 (CD160 molecule)
- PDAP1 (PDGFA associated protein 1)
- TUSC2 (tumor suppressor 2, mitochondrial calcium regulator)
- P2RX2 (purinergic receptor P2X 2)
- MCF2L2 (MCF.2 cell line derived transforming sequence-like 2)
- SMUG1 (single-strand-selective monofunctional uracil-DNA glycosylase 1)
- PART1 (prostate androgen-regulated transcript 1)
- B3GAT1 (beta-1,3-glucuronyltransferase 1)
- HPGDS (hematopoietic prostaglandin D synthase)
- GIT1 (GIT ArfGAP 1)
- ASAP1 (ArfGAP with SH3 domain, ankyrin repeat and PH domain 1)
- MTPAP (mitochondrial poly(A) polymerase)
- TRPV6 (transient receptor potential cation channel subfamily V member 6)
- ACE2 (angiotensin converting enzyme 2)
- GER (Gastroesophageal reflux)
- TRPM8 (transient receptor potential cation channel subfamily M member 8)
- KCNIP4 (potassium voltage-gated channel interacting protein 4)
- RBM45 (RNA binding motif protein 45)
- SIK1 (salt inducible kinase 1)
- NPNT (nephronectin)
- AD14 (Alzheimer disease 14)
- SIK1B

UMLS: C0010200
